PDZD9 (Homo sapiens): relations recorded in MSigDB transcription factor motif sets

PDZD9 has its expression controlled by BACH1; FOXJ2; HAND1; ITGAL; JUN; NR3C1; PGR.